Transcription factor: Rbfox2 (RNA binding protein, fox-1 homolog (C. elegans) 2) (part 3 of 3)
Species: Mus musculus
Database: TFLink, small- and large-scale evidence

Targets, continued:
Cep89, Atg7, Safb, Npy, Wdr81, Bbs12, Dapk1, Mccc1, Ikbkb, Bptf, Pcdh19, Iqcg, Oma1, Slc50a1, Nobox, Atp5mc3, Ccdc74a, Ca9, Syngr4, Dusp12, Mvp, Nabp1, Nthl1, Mcmbp, Ing1,
Espl1, Nkiras2, Ccdc71, Zfp263, Rps12, Dcaf8, Wdr33, Cacna1c, Ist1, Atxn3, Rpl11, Arf1, Paip1, Snx19, Ngrn, Fmnl3, Ndst3, Kdm6a, Nid2, Marchf8, Hpgd, Top2b, Rbak, Wars1, Bbip1,
Entr1, Prkcb, Sphk2, Ttc16, Suv39h1, Mgat3, Otud5, Nrsn1, Fus, Anxa2, Smg1, Cdc42se2, Arhgap4, Tstd2, Trim47, Cyp20a1, Golm2, Agrn, Hsbp1, Igsf9b, Slc25a31, Nudt22, S100a4, Ddah2, 1810010H24Rik,
Recql4, Tmem69, Sh3bp4, Lypla1, Actr5, Ufm1, Pex6, Coxfa4, Rabl3, Nrdc, Plekhm1, Elac1, Dpf2, Thumpd3, Hikeshi, Abcd4, Nr1d2, Mecr, Kpna1, Slc35f6, Akip1, Dda1, Wdr7, Dkc1, Psmb5,
Tcf15, Hax1, Ccl7, Slc4a1ap, Rsrc2, F5, Pinx1, Msantd2, Sdad1, Eml3, Sh3rf3, Sirt2, Bcl2l1, Tipin, Rpn2, Oaz2, Ythdf3, Phf24, Kcnip2, Myh10, Eef1a1, Psma6, Tpst2, Tns2, Pbx3,
Rad21, Axin1, Pla2g2c, Amigo3, Irf2bpl, Pdpn, Tmbim1, Ywhaq, Lxn, Aebp1, Bace1, 4930519P11Rik, Spns2, Scap, Onecut1, Rps24, Gnpda1, Eif3i, Mog, Ctnnal1, Parp2, Gtf3c2, Dis3l, Ngb, Srrm2,
Parp12, Srsf7, Mcat, Mif4gd, Bloc1s1, Slc39a3, Mark2, Mphosph8, Ang, Timm8a2, Paqr8, Tec, Pgs1, Proca1, Igsf8, Myl12b, Fign, Ybx3, Sde2, Gpkow, Tmem231, Rassf8, Rpl39, Fam76b, Trappc14,
Timp3, Runx2, Trpm7, Sh3kbp1, Mrpl37, Usp20, Slc20a1, Mrps15, Txndc16, Nrp1, Hacd3, Zer1, Zfp383, Rell2, Arhgap22, Ptpn21, Lsm5, Snx7, Gab3, Crlf1, Atp5f1a, Nod2, Kyat1, Mns1, Lonrf1,
Fndc3b, Pigo, Tor3a, Parm1, Cygb, Simc1, Zfp106, Fam193b, St6gal2, Rap1a, Abca1, Chd9, Agtrap, Slc35e1, Ddx20, Zfp422, Scand1, Kif17, Mrps26, Klhdc4, Adgrl4, Nudt12, Ctxnd1, Sptlc1, Rtn4,
Usp48, Serping1, Zswim7, Miga2, Ranbp9, Tbca, Myh14, Pdik1l, Ttc14, Zim1, Zdhhc4, Capn3, Eif4ebp2, Kif1c, Lmtk3, Trpm3, Gmfb, Zfp653, Pcx, Ep300, Mst1r, Ngdn, Psmb4, Mpp1, Shoc2,
Rab24, Pask, Slc26a9, Egfl6, Fam234b, H2bc3, Derl2, Id2, Sass6, Fahd2a, P4hb, Cenpl, Ap4s1, Usp32, Atp5mc1, Ctps1, Nupr2, Fbxl17, Espn, Eprs1, Scml2, Fam229b, Macir, Inhca, Chd2,
Acbd3, Tex26, Tmc8, Cpox, Yipf5, Vps8, Retreg2, Zfp12, Pole4, Gfod1, Amn, Pola2, Dcaf17, Pcnx3, Cdc16, Tomm6, Rnf122, Tmem230, Mpnd, Tmem79, Cul9, Heatr6, Slc66a2, Zfp579, Hspa1a,
Spdef, Fam3a, Hnrnpa3, Xntrpc, Tdrd7, Cdca8, Rbm4, Wtap, Npepl1, Dyrk1a, Add3, Mcph1, Golgb1, Zfp292, Sec16a, Tnpo3, Fgf22, Gfra2, 1700029H14Rik, Hoxd4, Aprt, Pten, Uqcrb, Mrm3, Matr3,
Acaca, Pou2f1, Senp7, Xpnpep3, Rbl1, Tnfrsf21, Grin3b, Ncf4, Tk1, Anapc11, Mms22l, Capn6, Antkmt, Gulp1, Sirt6, Mplkip, Git2, Cwc25, Slc35c1, Slc38a1, Abhd2, Cdk6, Noa1, Flot1, Arhgap45,
Derl1, Pbx4, Gdpd5, Tmbim4, Rad52, Alyref, Tnik, Dnm2, Eif2ak3, Gm42674, Arfrp1, Slc44a4, Lsm1, Pnpla6, Coro1c, Por, Patz1, Usp18, Yjefn3, BC049762, Pds5b, Mapkapk2, Smad1, Pabpc4l, Magee1,
Ppt2, Raver2, Cadm1, Cbl, Pura, Akr1a1, Zfp661, Zfat, Hnrnph2, Psmg1, Mindy3, Slc47a1, Eif2ak2, Tbkbp1, Phgdh, Txndc15, Gfpt2, Nsmce2, Pias4, Mrps33, Slc25a38, Ddit3, Rps26, Rnf182, Tuba1b,
Hmgb1, Echdc1, Mthfr, Cdk8, Dgcr2, Ppp2r1b, Mesd, Tmem106b, Gck, Ndufb3, Ascc2, Mycl, Fosb, Neil3, Wbp1l, Mgst1, Mmadhc, Bysl, Gas6, Rnf149, Tollip, Rrp8, Vdac1, Pyy, Aamdc,
Golph3l, Cenatac, Cyb5r2, Kmt2b, Elp5, Dram2, Cggbp1, Fis1, Ly75, Trappc1, Setd3, Tmem101, Stag2, Ctns, Vps35, Hectd4, Lekr1, Plekhg1, Golt1a, Lep, Magt1, Nkx2-2, Dync2h1, Gm2a, Acly,
Zcrb1, Chit1, Cep95, Atg9b, Adck1, Crls1, Qrfpr, Akr1e1, Abcf2, Impdh2, Ankrd10, Ubxn2b, Rabl6, Bcas3, Tmem235, Dzip1l, H2bc4, Itpripl2, Arhgef40, Irf3, Ero1b, Gabpb1, Baiap2, Spink10, Tnks,
Pop4, Arid5a, Ptges3, Farsa, Dbn1, 4930544G11Rik, Crtc2, Rusc1, Mga, AU041133, Cfap57, Ints3, Sfrp2, Prickle1, Pcdh9, Rasl12, Uqcrh, Mapkapk3, Slc68a1, Gprasp1, Prpf4, Romo1, Rbm6, Noazfp, Rpia,
Rnf38, Sharpin, Ormdl1, Psmd5, Kansl2, Fam50a, Gm29427, Dnaaf19, Shisa6, Timcc, Gtf2e2, Neu1, Atp11c, Utp11, Ascl5, Arl4d, Atp6v1a, Dynlt2b, Blmh, Ptcd1, Ly96, Paqr6, Tmem131, Zfp382, Fkbp4,
Ccni, H1f3, Pwwp3a, Preb, Stard9, Mfsd1, Nbea, Sri, Cap1, Steap4, Rnf144b, Nr1h2, Slc9a5, Ranbp10, Ascl4, Foxo3, Sumo2, Top1, Rnf220, Lhpp, Nudt4, Adamts10, Endov, Ppp2r2a, Casp3,
Ikzf3, Gm16181, Eif3l, Apc, Rheb, Atl3, Nck1, Nadk, Trf, Rps25, Gm11175, Dlc1, Trap1, Znhit3, Nuak2, Galk2, Zmat1, Trmt112, Arpc4, Vps11, Cd274, Gprc5a, Ccz1, Acsl4, Hic2,
Agfg2, Pcbp3, Fgf10, Snf8, Cebpg, Zbtb7a, Irgm1, Nfyb, Otop3, Kbtbd4, Tatdn3, Zfp623, Snrpd2, Cerk, Depdc7, H2ac21, Map3k4, Ccdc184, Ublcp1, Suclg1, Rsbn1l, 2010315B03Rik, Itgb1bp1, Prx, Wsb1,
Rgcc, Tnks2, Diaph3, Brox, Chordc1, Zfp260, Panx1, AU040320, Uqcrc2, Gucy1a1, Socs7, Tut1, Map2k2, Mdga1, Wdr89, Maml1, Cnot3, Rhoq, Sobp, Stag1, Sec23ip, Mknk1, Scaf11, Rer1, Rps6kb1,
Fam13b, Arpc1b, Cibar1, Gclm, Pbx1, Cachd1, Btaf1, Igf2bp3, Rgl1, Fam8a1, Ccn5, Ca7, Exosc5, H2ac8, Ncbp2, Tsku, Acsf2, Rapgef4, Psmd7, Brsk2, Kiss1, Eef1akmt3, Ntaq1, Tm2d3, Hps4,
Mrpl49, Dnajb5, Otub1, Plod3, Coa5, Loxl3, Col11a2, Vps37c, Osgepl1, Il10rb, Erlin2, Cux1, Dhrs3, Spc25, Mturn, Aamp, Cox8a, Cacng6, Mblac2, Prpf18, Glb1l, Lin37, Sergef, Wsb2, Gatd3a,
Snd1, Tle1, Plch2, Adgrb3, Fau, Spata7, Cops9, Zmym5, Snapc5, Cybc1, Hsd17b14, Eif3d, Map3k3, Cpt1b, Spry2, Map4k2, Sgca, Srxn1, Lmnb2, Kat2b, Lrrc45, Ache, Bzw1, Rab1b, Mcl1,
Ephb1, Dzip3, Ubl3, Klhl36, Mitf, Zfp574, Tcaf1, Dok2, Nsun3, Trit1, Gdpd1, Cntnap2, Acap1, Pfkfb4, Kmt2e, Arsa, Gpr85, Psd4, Abcg4, Pacsin3, Tssk2, Gnb3, Parg, Zfp408, Trim37,
Pax2, Lamp2, Trp53rka, Pla2g6, Scnm1, Taf6, Sod1, Ttll4, Rnf170, Nup50, Plekho2, Spindoc, Med8, Jarid2, Prrg2, Slc12a9, Pde4dip, Cntnap5c, Rapgef6, Prss40, Zfp945, Ttpa, Slc25a29, St7, Far1,
Ier3, Cs, Nanp, Epb41l1, Soat1, Rnase4, Gpr158, Snx10, Ctu2, Mocs3, Jak2, Snx8, Lrrc56, Eif4ebp1, Fes, Wdr76, Zbtb34, Npc2, Cdk5rap2, Gpr143, Pir, Tmem214, Phf6, Vamp2, Abr,
Tbxa2r, Rb1cc1, Nt5dc3, Flvcr1, Ndfip2, Zc3h10, E4f1, Nucks1, Lrrc58, Prrt2, Cad, Rnf20, Sh3glb1, Parp10, Rab25, Rpl27, Spag16, Dnaja2, Emc8, Brd10, Uqcc1, Pik3ca, Rasd1, Mettl28, Hook1,
Agap3, Lzic, Kctd2, Fscn3, Nynrin, Fez2, Kif20b, Trappc10, Ppp1r3c, Gpr137c, Ubqln1, D2hgdh, Polr2b, Mmab, Ccdc90b, Slc61a1, Nop53, Zfp706, Marchf7, Abtb3, Frmd4b, Aftph, Hspb6, Ptgs2, Cox19,
Fndc10, Ndufs1, Cndp2, Stoml1, Rmdn3, Wdr26, Hectd2, Gstz1, H2ax, Gucy1a2, Rnf41, Hps6, Cfap119, Stmn1, Ubtd1, Rrn3, Smn1, Zbtb22, Cadm3, Cyp4x1, Tln1, Ogdh, Rad1, Tmed9, Map1lc3b,
Ip6k1, Ms4a13, Trnau1ap, Acvr1, Ercc2, Pon3, Parn, Lztr1, Nr1h3, Fcho1, Txlna, Atp13a1, Srsf5, Rpf2, Leng8, Pdlim7, Emd, Ppp2r5e, Mcee, Ndufa7, Pak1, Cenpf, Adam12, Isl1, Tmem50a,
Smarcc1, Trpm2, Idua, Ywhah, Zmym1, Meox2, Virma, Mpped2, Lcor, Cpt2, Npm3, Ptp4a1, Slc35d1, Zfp384, Uhmk1, Ferry3, Hnrnpa2b1, Rcn2, Gpr135, Tusc2, Inpp1, Gm9837, Dhx8, Nup88, Zfp882,
Rfesd, Itga3, Arid1b, 8030474K03Rik, Ccs, Zeb1, Uba6, Tmem87a, Vps72, Ppard, RP23-233O1.1, Pet117, Stn1, Cd44, Shc1, Tceanc2, Notch1, Morn5, Slc66a3, Cct4, Grin3a, Dcaf6, Tmx4, Slitrk5, Mfap1a,
Aqp1, Vta1, Prdm5, Ndufb5, Dennd4a, Pdgfrb, Bard1, Styxl1, Fbxl5, Ilf2, Dagla, Aldh1b1, Ndufa2, Gspt1, Atf1, Dusp6, Oard1, Prrt1b, Ctso, Necap2, Lhfpl3, Klhl24, Rpl35, Atxn1, Dcun1d1,
Spart, Nfkbil1, Me1, Wdr35, Nfatc2ip, Aars1, Pde4c, Saxo6, Tmem141, Ptpn1, Ube3a, Zic4, Pfkl, Zfp956, Prkcg, Fbxo47, Dmrt2, Zyx, Tent2, Vars1, Adgre5, Ift74, Sez6l2, Rapgef2, H2ac4,
Cers5, Smchd1, Rnf169, Ppp1r12c, Col6a2, St7l, Rfx7, Trim11, Polr1has, H2-Q4, Zfp553, Bcas2, Hspe1, Smad2, Glipr2, Atp5f1d, Xndc1, Fbxo21, Zfp646, Rtl8b, Cog5, Eed, Ctbs, Hilpda, Rbx1,
Ankfy1, Zbtb48, Zglp1, Hacl2, Scn8a, Zbtb8b, Mbd3, Vps51, Mei1, Gm20696, Tmco6, Poldip3, Hipk1, Rev3l, Hk2, Ifih1, Arl3, Trabd, Zc3h12a, Pigyl, Cox17, Nubp2, Rfc3, Arpc3, Ppp1r21,
Actr1a, Il15ra, Mmp11, Krtap17-1, Sars1, Sec24c, Rtf2, Bclaf3, Tmem259, Rexo1, Rps29, Cdyl2, Mcm3ap, Arcn1, Nme2, Rps6kc1, Ncapd2, Sparc, Scn3b, Six1, Sfxn2, Gdap2, Ezr, Tsc2, Styx,
Mfap4, Wdr73, Bivm, Ptger1, Atp8b3, Asrgl1, Chst12, Map4k3, Mix23, Coa7, Ddx3x, Adarb1, 4933408J17Rik, Sbspon, Kif20a, Entrep1, Eif1, Rrp7a, Tmcc1, Rps3, Mrpl34, Pdcd2, Nt5dc1, Mtss1, Ugdh,
Phf7, Calm1, Hlcs, U2af1, Med28, Med13, Tmem44, Mrps21, Prdm10, Kif18a, Tbx18, Pno1, Slc2a1, Ascc3, Hook2, Ly6k, Nrg3, Tmem45a, Trp53, Cdc25c, Eri3, Cpeb2, Slc35a1, Gtf2h5, Pdzd2,
Pctp, Grin2c, Megf6, Wbp11, Cwc22, Dstn, Stk40, Zkscan3, Galr2, Zbtb40, Mto1, Tmem39b, Afg2a, Retreg1, Mdh2, Flad1, Mrps5, Pgbd5, Zfp213, Pnldc1, Rpl41, Gramd1c, Zcchc2, Hspb2, Bacc1,
Pola1, Mzt2, Casp9, Tmc6, Cabyr, Ccn4, Clk2, A830005F24Rik, Phf19, Gpatch11, Inip, Ezh2, Cpe, Mettl17, Wipf3, Tusc3, Map3k12, Tmem260, C1galt1c1, Sos2, Cfap47, Sun2, Gpc2, Clns1a, Gm7008,
Pxn, Gm10308, Vapb, Parvb, Stx11, Jazf1, Ptov1, Dnm1l, Mapkbp1, Tpgs2, Tax1bp3, Cct8, Tmem169, Aifm2, Pagr1a, Scpep1, Asphd1, Insig1, Trim35, Tex30, Ppib, Atg16l2, Cystm1, Eif2s3x, Ccdc167,
Tbata, Unc79, Csrp2, Hnrnph3, Tnfrsf13c, Phf8, Amdhd1, Acsl3, Taf8, Xiap, Tm7sf2, Polr3gl, Lrrc74b, Fkbp8, Lmnb1, Cyp1b1, Vps26b, Pigz, Suds3, Eef2, Abcc4, Ppp2r5d, Tmem223, Lgals3bp, Dnajb4,
Tomm22, Srl, Ipmk, Cenpt, Lama4, Rab5c, Dkkl1, Trpc6, Pip5kl1, Dipk1a, Glrx3, Nek4, Zdhhc20, Azin2, Stxbp2, Fosl1, Pxmp4, Amotl2, Ptprcap, Lsm10, Tbl2, Commd2, Mrpl10, Apip, Polr3a,
Hnrnph1, 3300002I08Rik, Ttc33, Ap3b1, Amn1, Ifitm5, Pgap2, Specc1l, Pnrc2, Pabpc1l, Arfgap2, Fermt2, Asxl2, Hoxa7, G430095P16Rik, Chka, Rell1, Nol8, Qrich1, Cnot2, Prorsd1, Coq9, Plekhf1, Upf1, N4bp1,
Aldh16a1, Nup155, Mbd5, Aqr, Tepsin, Vars2, Gpbp1l1, Pals2, Foxd2, Mgat1, Syt2, Camta2, Aspscr1, Pithd1, Mylip, Mettl1, Glmp, Afap1l2, Numb, Gm42878, Wdr47, Naga, Slc35b2, Ptprz1, Adgrl3,
Thumpd2, Dhx9, Nit2, Rnf217, Ankrd17, Utp6, Zbtb8os, Slc5a3, Rad51ap2, Mia2, Trpa1, Zfp367, St3gal5, Loxl4, Psme3ip1, Slc5a8, Ier5, Chtf18, Pclaf, 2310057M21Rik, Carmil3, Phykpl, Cers2, Phf5a, Slc30a9,
Nmnat1, Usp4, Sdhd, Evi5, Rpl3, Lrp6, Sez6l, Nalf1, Hypk, Sox5, Mapre2, Dnpep, Micos13, Eif2ak4, Nt5e, Castor2, Tmco1, Nrep, Zfp617, Sgsh, She, Fgl2, Zfp101, Zranb1, Wdr83,
Pheta1, Zfp938, Ptpdc1, Fam229a, Chadl, Gtpbp1, Trappc6b, Surf6, Tcerg1, Alas1, Afap1, Smc3, Cinp, Endog, Nudc, Trhde, Mrps16, Immp1l, Bscl2, Glrx5, Gnpnat1, Rhot2, Nfam1, Oplah, Fgfr1,
Gemin7, Ube2h, Cdkn2a, Mtdh, Myh9, Wbp4, Osbpl8, Tmem198, Phkb, Prkci, Psme4, Tor1a, Irak4, Kpna2, Dtx3l, Ccdc73, Ppp1r18, Med1, Trappc4, Mipol1, Etv4, Hlx, Sos1, Eif3m, Trim29,
Zscan26, Poc1a, Bltp3b, Nup214, Sh2d3c, Mob1b, Clhc1, Ap1g1, Vcl, Calb2, Acot11, Cog8, Nucb2, Rrp15, Keap1, Rai14, Nadsyn1, Mef2c, Spopl, Dalrd3, Slc8b1, Pfkp, Spice1, Pcgf6, Os9,
Pcbp4, Dnajc17, Abhd17c, Apbb1ip, Cfap69, Pgp, Esrra, Rfc2, Lsm8, Sap30l, Emc3, Dnai4, Syncrip, Josd2, Dgkq, 4931422A03Rik, Akap9, Dgat2, Galnt10, Sfxn3, Zzz3, Ndufv2, Pstpip1, Ndel1, Dipk2a,
Sec24a, Lhx3, Oat, Rhoa, Kcnt2, Acat1, Rbmx, Top1mt, Heatr1, Fech, Slc25a30, Il11ra1, Immp2l, Ankrd26, Pcdh18, Zfp703, Klhl23, Cdk2ap1, Zmym6, Smarca5, Polq, Osbpl9, H2bc21, Clip1, Slc2a4,
Als2cl, Marveld2, Nipal4, Dedd, Gna12, Hdac1, Rmnd1, Poln, D030025P21Rik, Anp32a, Spout1, Wdr37, Atad2, Clcn5, Bend3, Ube2q1, Fam53b, Spin1, Slc25a28, Ssu72, Gnb1l, Prdm9, Gna13, Zfp874b, Erfe,
Tbl3, Vps45, Gfm1, Cgn, Col4a2, Msrb3, Plpbp, U2surp, Nsfl1c, Nprl3, Mrps18b, Alg5, Pkn1, Mpped1, Mrps18a, Tssc4, Efcab3, Tmem151a, Cdip1, Det1, Mdm2, Rasa2, Lysmd1, Spcs2, Dusp2,
Tmem65, Tsc22d2, Ric8b, Myocd, Mcts2, Ildr1, Fbln2, Galnt17, Otop1, Cmc4, Riok1, Xxylt1, Pdp2, Ndufb7, Armc8, Srpk3, Mettl26, Dusp19, Mak16, Tomm34, Pex11b, Pum1, Sars2, Depdc5, Cflar,
Pakap, Mavs, Zkscan1, Pls3, Gabpb2, Usp19, Irf2bp2, Kcnh2, Sms, Rabggta, Rnf8, Tomm40, Naa12, Nacc2, Mon1b, Fgfr1op2, Hacd4, Stxbp3, Bcat1, Ap4e1, Mospd2, Lig1, Atp6v0a2, Pgrmc1, Emsy,
Gsto1, Dnajc1, Ddx11, Pcyox1l, Hfe, Ptpn7, Drg2, Glt8d2, Pofut1, Bltp1, Tmem248, C2cd3, Sh3bp5l, Rps23, Nmd3, Slx1b, Setbp1, Cspg4, Csnk1g1, Flcn, Cpeb4, Scg5, Ppa1, Ndufaf8, F11r,
Zfp219, Tktl1, Slc25a44, Ccdc127, Adcy3, Cep83, Gnb2, Btf3l4, Tpk1, Hspa1l, Cd81, Slc12a7, Haus1, Abhd18, Zfp62, Syne1, Tubg1, Trib2, Klhl15, Renbp, Rpl24, Cdk2ap2, Rnf114, Ube2d3, Larp4,
Slain2, Klhdc9, Erbin, Rnf43, Atp6ap1, Atp6v1h, Smap2, Ccdc40, Rpsa, Fkbp5, Abcf1, Lzts2, Psmd12, Tbc1d15, Cntd1, Dnaaf6, Ppfia3, Rab40b, Ttc1, Maml3, Map1s, Zfp386, Zfp449, Polr2k, Hyi,
Ablim2, Ddx52, Cipc, Hmgb2, Smim11, Gabra1, Pfdn2, Zcchc8, Snx18, Noct, Snx31, Egf, Hhat, Asb13, Htr4, Tmem80, Psmc3ip, Tmem64, Nle1, Zbtb11, Tifa, Golga7, Map2k7, Marchf11, Wipi2,
Gdf9, Plek, Eno2, Prdm15, Armc6, Hsf5, Fxr1, E2f2, Selenoi, Twf1, Isca1, Paics, Rnaseh2b, Gfra1, Mrnip, Cdin1, Ccdc80, Nadk2, Rngtt, Bcl6, Ttc39d, Pcnx4, Fastkd2, Colec12, Gpr19,
Arc, Syt16, Taz, Fam219b, Kiz, Nek3, Tinagl1, Slc25a33, Erap1, Orc6, Efcc1, Azin1, Tdrp, Trim13, Slirp, 2410002F23Rik, Terf2ip, Itga4, Trafd1, Mtif2, Ift122, Prkcq, Tmem129, Parva, Rfx6,
Tnrc18, Tlcd5, Nfkb2, Znrf1, Elp1, Nradd, Ube2m, Nsmaf, Trip4, Frg2f1, Rnf128, Trak2, Crybg2, Kcnh1, Zap70, Tkt, Abcc1, Gon7, Nmrk1, Ppme1, Ssr2, Zc3h18, Appbp2, Tbccd1, Fkbp9,
Tnfaip8, Pasd1, Cage1, Patj, Commd3, Cebpb, Gm21974, Tyw1, Lman1, Ccdc18, Gch1, Ccng2, Gnl2, Tmtc3, Ebf3, Zfp708, Rpap3, Cars1, Exoc4, Cyp27a1, Pgr15l, Elmo2, Ccdc34, Mtx3, Celf6,
Armcx4, Map2k5, Arl1, Wnk2, Trib1, Sdc4, Tomm7, Iqgap1, Crnkl1, Shisa5, Thyn1, Kcnj8, Rab3b, Tmem131l, Appl2, Kctd10, Tmed3, Tufm, Lrrc51, Arpp19, Mrpl24, Tmem59l, Tdrd3, Pip5k1a, Stard4,
Bri3bp, Tsc22d1, Aqp11, Gigyf2, Ccnyl1, Cacng3, Nbdy, Arhgef17, Camkk2, Mex3c, Hnrnpul2, Neil1, Mef2a, Napb, Abhd11, Dnaaf10, Srrd, Fryl, Sema7a, Lars2, Ddias, Ccdc85b, Wasf2, Smim22, Carm1,
Utp23, Maff, Lpar2, Itsn1, Osmr, Eif4h, Lig3, Paqr4, Rnf215, Ifrd2, Cnot12, Gm26938, H2az2, Nudt2, Rps14, Snx21, Cgas, Cog1, Arl6, Deaf1, Tmem217, Snx3, Ranbp17, Cplx3, Ankmy2,
Sec63, Ccna2, Ino80e, Pif1, Zfp51, Map4k4, Ahcyl2, Irak2, Sun1, Ak6, Eif3c, Tmem245, Bet1l, Rwdd2a, Itgav, Ppdpf, Scrn3, Chpf2, Syvn1, Tbx15, Trmt9b, Antxr2, Tspan13, Fubp3, Pitrm1,
Actn3, Twnk, Snrnp40, Tia1, Ndufc1, Gorab, Uso1, Tmem219, Gm42688, Wdr12, 1810024B03Rik, Amz2, Pcdh15, Ptrh1, Hars2, Pdzd4, Krabd3, Tmem176b, Ppp4r2, Slc18b1, Ankef1, Agpat1, Gtse1, Rcbtb1, Zswim8,
Helq, Gnpda2, Lrp12, Rpl15, Rec8, Plcd3, Sh3d19, Rasa1, Mcrip1, Arhgap29, Etaa1, Tm9sf2, Six2, Reps1, Atxn10, Klhl18, Gan, Foxn3, Ttll1, Cdc23, Crlf2, Hspg2, Dennd3, Clpsl2, Hibadh,
Dpysl3, Vasp, Prdx2, Gstk1, Nos3, Ghitm, Them7, Efemp1, Dtl, Zfp606, Ankrd13b, Ttll3, Sqstm1, Adpgk, H2ac20, Arhgef10l, Zfp236, Zfp668, Tap1, Tmem170, Vezt, Hs3st6, Rps6, Rars1, Vpreb1a,
Kcnh3, Gmpr2, Cryba2, Alad, Arhgef5, Cbr2, Ptdss2, Slc9a2, Tsen54, Lrp1, Cd151, Smim26, Twf2, Harbi1, Ube2t, Trp53rkb, Steap3, Obsl1, Thg1l, Ggn, Hdhd3, Tmem63b, Cxcl3, Srcap, Wapl,
Kcnk7, Mcm2, Zfp638, Miox, Cetn3, Nubpl, Slc29a1, Mrpl53, Senp5, Ftsj3, Znrd2, Spns1, Rpl7, Tmem98, Dap3, Ric8a, Siah2, Eef1akmt1, Nfxl1, Ppp2ca, Bdh1, Ppp2r2d, Atp5if1, Thsd1, Gm20532,
Suco, Cntrl, Nmt1, Snhg16, Ciao3, Rnf212, Bpnt2, Klhl28, Whrn, Top3b, Trappc8, Rhof, Atp5mk, Wdr18, Txn2, Arb2a, Rpl36, Slc38a2, Emc9, Lgals8, Plcb4, Polr3c, Zfand2b, Mycbp2, Gm10382,
Tpgs1, Caap1, Kcnb1, Zfp637, Acot8, H60b, Lsm12, Dolpp1, Ccdc134, Ncoa7, Snx11, Zfp316, Nat8f1, Cpsf3, Blcap, Ugp2, Spef1, Dennd4b, Rcc2, Phyh, Mbd2, BC024139, Nol12, Sf3a3, Trpv4,
Prr12, Xkr6, Ccdc97, Blvra, Retreg3, Tbc1d8, Neurl4, Pars2, Slc6a8, Coq6, Psmb1, Rad54b, Crlf3, Rpl35a, Cbx8, Rab8a, Sgms1, Prmt3, Lmf2, Fst, Tmem203, Vwa2, Klhdc2, Tbc1d9b, Mipep,
Tom1l2, Ebag9, Zbtb7c, Cyb5b, Serhl, Dbr1, Pcgf1, Rabepk, Brpf3, Myo10, Yap1, Vrk3, Mios, Pip4p1, Ccdc120, Mbnl2, Ndrg3, Plekho1, Nedd8, Haao, Naa20, Mtcl3, Lpcat2, Efnb2, Igfn1,
Kif6, Nfe2l2, Numa1, Rprd1b, Fbxo44, Gm26965, Msmo1, Daxx, Ganc, Trp53i13, Mysm1, Hic1, Epc2, Dhx16, Pros1, Polb, Nfkbia, Zfp994, Dhx34, Zc3h12c, Tcea1, Zmat5, Slc22a12, Ap4m1, Kcnn4,
Las1l, Arid3b, Arhgap19, Tasp1, Pex12, Foxo6, Eng, Clk4, Inka2, Zbtb16, Bfar, Pfas, Dync1h1, Ephb4, Dok7, Cyp39a1, Tex261, Ctsh, Atat1, Zbtb26, Jtb, Timm44, Odr4, 6430548M08Rik, Tex9,
Parpbp, Dnase1l1, Ecd, Ets2, Flna, Son, Polr2d, Pebp1, Agbl4, Wbp2, Eri1, Spsb1, Sptssa, Hacd2, Rpl13a, Gnpat, Tril, Plxna2, Stip1, Bcl7b, Hcn3, Tbx2, Atp8b1, Trim68, Wipf2,
Zfp784, Qars1, Sh3bgrl2, Borcs8, Prkag1, Mtmr7, Alg14, Nup93, Foxred1, Pwwp2b, Atxn7l1, Odc1, Prim1, Nelfcd, Taf4, Tac2, Rcan1, Gpatch8, Yif1b, Alg8, Slc68a2, Polg, Ifitm2, Use1, Hykk,
Abcc9, Arid1a, Pcdhgc3, Atg9a, Tent5a, Tmem35b, Cse1l, Cdr2, Ipp, Slc31a2, Nfkbiz, Haus6, Dph3, Brd4, Btbd1, Ciz1, Strn4, Arid2, Tmem68, Efcab11, Polr3b, Bms1, Ccnf, Rnf19a, Rasgrp2,
Snca, Cstf2, Tdh, Chmp6, Mroh7, Bcas1, Sub1, Kcna1, Kcnn2, Lims2, Phldb3, Resf1, Zfpm1, Nudt8, Rnd2, Celf5, Psmb3, Zscan22, Meis1, Lrrcc1, Ston1, Nono, Trim7, Champ1, Selenow,
Tst, Cops2, Foxk2, Eif4e, Pcolce, Ccdc28b, Tspan12, Ppp1r35, Arpc5, Rgs12, Dusp26, Tmem117, Vcp, Ccdc38, Polr1f, Asf1b, Epha3, Crybg1, Tnfrsf11b, Mfge8, Slc47a2, Nmnat3, Rpl22, Tmem97, Arvcf,
Zfp598, Drc3, Odf2, Sucla2, Pik3r1, Rnf34, Gm9903, Peak1, Tnfsf12, Tyms, Tbc1d12, Taf1d, Emc7, L3mbtl3, Ufsp1, Clcn6, Grn, D17H6S53E, Rps6ka2, Fbxw8, Mib1, Ptk2b, Cic, Adrb2, Senp8,
Atp5mf, Rbks, Bpifb3, Gcsh, Otulin, Snx9, Vps13b, Slc9a8, Tktl2, Bid, Xpo5, Lrrc27, Sfxn4, Apbb1, Marchf4, Slc2a8, Kiss1r, Tbc1d4, Zfp786, Bag1, Patl2, Yes1, Aldh3a2, Dsn1, Zbtb44,
Samhd1, Dmc1, Trmt5, Apex2, Rnf111, Tmem186, Eif5a2, Lrrfip1, Reep3, Elf2, Hectd1, Epn1, Urgcp, Lmo4, Cstad, Extl3, Zdhhc3, Cyp2w1, Stard3, Hnrnpc, Fkbp7, Pcdh17, Orc3, Cnot8, Mettl8,
Dlgap5, Klhl32, Slc39a8, Letm1, Tamm41, E2f3, Cmas, Agbl3, Arhgap35, Mterf3, Hmg20b, Upp2, Tmem267, Pou3f4, Myh7, Nopchap1, Pes1, Bpnt1, Pigs, Fam98b, Plekha3, Sdcbp, Pogz, Lmna, Pdcd4,
Actr3, Pkm, Mogat1, Pank3, Sbno2, Clvs2, Skic2, Lemd3, Mrpl43, Msi2, Sox18, Nsun2, Stat3, Babam2, Fhl1, Cracr2a, Vwf, Taf4b, Pdgfb, Ddx39b, Rccd1, Stk17b, Taf9, Stxbp1, Gopc,
Eya1, Ankrd13a, Jakmip1, Cirsr, Ttyh1, Sh2b2, Gtf2h3, Ncbp1, Ggh, Rai1, Cit, Enc1, Ldlr, Rbm12, Ptms, Tmtc4, Nudcd1, Ccr10, Sarnp, Ptbp1, Adam22, Mlkl, Foxs1, Grk4, Vgll3,
Slbp, Litaf, Tmem41b, Pprc1, Mfsd2a, Lap3, Mrpl50, Gata2, Adam19, Fgf21, Parl, Fscn1, Ndufs7, Mcm4, Tmem275, Zfas1, Vegfa, Mmp14, Fam98a, Map3k8, Mxra7, Kif13b, Ptpn11, Wnt7b, Gtf2f1,
Zkscan2, Dnajb14, Dtd1, Lrrc49, Dnttip1, Dctn2, Ska1, Gm28557, Celf2, Rhbdd1, Pear1, Rnf145, Gpr108, Mlf1, Rbm42, Ap3m2, Kif3b, Otof, Kcnt1, Rpgr, Yipf3, Egr1, Serac1, Ets1, Etnk1,
S100a3, Kdm4b, Zfp326, Mprip, Nagk, Smarcd2, Trip11, Gm9945, Bloc1s6, Cdc42ep3, Grid2ip, Armcx5, Mrps6, Lats2, Igsf9, Zfp7, Zfp36l2, Usf1, Rps27, Zfp174, Dmrta1, P2rx3, Picalm, Jun, Macrod2,
Nipal2, Myzap, Ciart, Dcaf7, Tspoap1, Efna4, Pcsk7, Serpine1, Map4, Slc25a4, Surf2, Lsm4, Uqcc6, 9430097D07Rik, Pdgfra, Atox1, Ccnt1, Mxi1, C8g, Trmt2a, Fibp, Gm10941, Psma1, Zfp444, Epha6,
Qki, Rab3il1, Dph6, Bloc1s5, Skp1, Slc7a5, Pafah1b2, Zdhhc12, Mrpl41, Snap29, Scfd1, Zranb3, Fbrs, Ercc6l, Slc35a3, Ndufs2, Arl10, Nphs1, Hspa12b, R3hdm2, Polr2j, Hnrnpdl, Slc17a5, Rwdd2b, Kdm7a,
Tgfbr1, Kcnk5, Stk3, Sec61a2, Zbtb4, P4ha2, Unc119, Echdc3, Msl3, Glt8d1, Ccny, Eif2b5, Slc7a3, Rbm15, Etv3, Artn, Map3k14, Mark3, Stard13, Adamts5, Srsf9, Sh3yl1, Usp11, Tex12, Cep19,
Sertad2, Casp8ap2, Nxph2, Dazap2, Mid2, Plppr2, Samd15, Ndufb10, Upf3a, Cdiptos, Nt5c, Mtus1, Otp, Pyurf, Vipr1, Gtpbp3, Rpl37a, Nr4a3, H2bc14, Telo2, Cox5b, Nrbp1, Phtf1, Med21, Kbtbd7,
Pex19, U2af2, Tshr, Gmeb2, Ddx39a, Nup58, Cbs, Psd, Drd4, Exoc2, Zfp871, Nipsnap3b, Vps53, Tspan31, Taf5l, Bcap31, 2210016L21Rik, Rplp0, Lrrc28, Mybbp1a, Mettl3, Adrm1, Vkorc1, Scrib, Slc36a1,
Dyrk1b, Acvr1c, Hadha, Pgm2l1, Dock6, Mob4, Mcm3, R3hcc1, Edc3, Ahnak, Pdcd7, Zdhhc17, Mrps27, Nmt2, Bag6, Tom1, Atp5me, Cacybp, Ndufaf7, Eif1a, Qtman, Ppp2r5a, Dnaja4, Ints2, Atosb,
Morn1, Tvp23a, Rbmx2, Filip1l, Taf15, Spata2, Avp, Wdfy3, Rasa4, Zfp688, Egr4, Ndufc2, Dcbld2, Dnmt3a, Cox5b-ps, Srsf2, Eef1akmt2, Pank2, Fam161b, Poglut2, Fbln1, Plppr3, Grtp1, Chid1, Scamp2,
Chkb, Sema3b, Atp5po, Cdkl2, Psen1, Vma12, Cdk7, Cacna1s, Fbxo34, Actn1, Umad1, Pot1b, Commd1b, Tex264, Mapk12, Celf1, Naa38, Ppp2r5c, Usp53, Slc6a19, Mtif3, Rsl1d1, Frmd4a, Tdrd9, Zfp87,
Btc, C1qtnf1, Edf1, Trps1, Epb41l2, Capn7, Mrpl45, Zbtb24, Apeh, Jph2, Oas3, Paip2, B4galnt1, Taf1c, Uevld, Idi1, Acss3, Zmynd8, Pnpla2, Elovl1, Catsperg1, Mcmdc2, Smurf1, Podn, Rfng,
Vhl, Arhgap1, Nap1l4, Cacng2, Orc4, H2ac12, Sap30bp, Dapp1, Arpc1a, Armcx1, Sec14l2, Caprin2, Syce1l, Znfx1, Bst2, Raph1, Large1, Ip6k2, Pecr, Upk2, Ptp4a3, Cog2, B9d1, Fat1, Btrc,
Orai1, Arih2, Washc3, Tmem175, Edaradd, Sgce, Katnbl1, Tob2, Jag1, Toe1, Pdhx, Spring1, Kirrel1, Zfp335, Shq1, Mecom, Il17ra, Etfrf1, Ddx24, Gpr137b, Eif1b, Ager, Ddx49, Gadl1, Trmt6,
Agps, Smim33, Stat6, Ift81, Txlng, G6pdx, Psmg3, Apaf1, Ppic, Usp27x, Med20, Slc17a9, Zbtb37, Gm28047, Rab3gap2, Lrrc42, Tnpo1, Spred1, Thy1, Commd8, Gata4, Pfkfb2, Sema5a, Kcne1, Vgf,
Mpst, Eaf1, Zwilch, Mob3a, Fam117b, Snrnp70, Trim9, Necab3, Mapk7, Sned1, Parp3, Gp1bb, Rnf214, Naa35, Abce1, Ldhb, Cyp2t4, Kdm1a, Cd47, Cdk11b, Mcm10, Mt1, Relb, Lcmt2, Vps39,
Tor1aip2, Ift20, Pelo, Synj2, Pdzrn4, Rbck1, Elp2, Fut10, Zfp398, Tecpr1, Swap70, Rnpc3, A730061H03Rik, Tmem201, Sil1, Mmachc, Myc, Myo9a, Vps37b, Fen1, Arfip2, Hsd17b12, Ndufb9, Gripap1, Kif26a,
Snx15, Ufd1, Kcns2, Trappc2b, Mllt3, Mllt1, Cyb5r4, Fads3, Rbm8a, Pomgnt1, Nup35, Rnf44, Ro60, Elmod3, Cotl1, Ube4b, Cln8, Ifi30, Uvssa, Fam114a2, Csgalnact1, Fndc3a, Sypl1, Mex3d, Tpp2,
Mast2, Nme7, Gdpgp1, Calm3, Lyar, Apba1, Spata18, Rnf32, Nt5c3, Gtpbp4, Itgb8, Acer2, Fbxo38, Wdr45b, Cda, Trip12, Actl6a, Ramp2, Mknk2, Abraxas1, D330020A13Rik, Lsm11, Snx30, Acads, Runx1t1,
Kcnmb4, Zfp341, Tusc1, Gm10337, Carns1, Mmp16, Dapk3, Tdg, Defb46, Mettl27, Tmem179b, Asz1, Pdcl, Auh, Zbtb2, Zfyve27, Mrpl55, Cers6, Pdlim3, Dip2a, Coa4, Pitpnb, Pwp1, Eme2, Tbcd,
Mcub, Pgbd1, Lyrm4, Ncoa5, Large2, Tent4a, Tmem128, Xpo1, Trim41, Ca14, Gpt, Kctd12, Tysnd1, Klhl22, Tmem233, Thada, Rab37, Rbm15b, Tmem258, Zrsr2-ps1, Wnt2b, Chrdl1, Dpcd, Septin6, Tbx3,
Cep70, Phldb1, Haus7, Nova1, R3hdm4, Pstk, Mis18a, Unc45a, Cdc42bpa, Eml4, Wdr44, Capn10, Snrpb2, Mlx, Sbf1, 2310022A10Rik, Ppp3r1, Dph1, Txnl4a, Nufip1, Washc5, Sec23b, Gga1, Ift25, Tmem183a,
Ddx54, Chmp2a, Rtcb, Ccpg1, Lyrm1, Cycs, Asap1, Trappc11, Washc2, Rrm1, Zfp94, Cdc42, Scn9a, Vwc2, Tnrc6c, Mef2b, Kcnj2, Arhgef16, H2ac10, Flt3l, Slc66a1, Chchd7, Ten1, Cetn4, Pmpca,
Eya3, Bhlhb9, Dhx35, Mad1l1, Spaca6, Ammecr1l, Eif2d, Ddx19b, Hes6, Clp1, Atp6ap2, Ccl2, Zfp11, Uhrf1, Zbtb46, Slc37a2, Adck2, Cry2, Snrpd1, Clptm1l, Ankra2, Myo15b, Acadvl, Dcaf10, Spag4,
Bglap3, Cdhr5, Gm10306, Tedc1, Lat, Yipf1, Trp53bp2, Dpp7, Egfl7, Capza1, Sdccag8, Tmx2, Fhip1b, Hmox1, Bop1, Spdya, Prmt9, Ankrd24, Dsel, Cdc42bpg, Necab2, Rab13, Fbxw2, Pnpo, Chchd2,
Zfp60, Pus7, Cdc34, C1ql4, Txnl4b, Mtcp1, Sh3bp2, Txnrd2, Brinp1, Shmt1, Atp6v0c, Cep20, Immt, Gask1b, Dhx40, Kcnk2, Krt16, Pi4kb, Slc3a2, Wdr48, Gpc5, Pip4k2a, Polk, Htatsf1, Cfap100,
Nomo1, Cdh8, Chrac1, Rasgrf2, Col16a1, Adsl, Trmt44, Arhgap27, Ereg, Bora, Zfp865, Tbc1d22a, Cdc25b, Zfp961, Tti1, Aplp2, Sfmbt2, Fignl1, Kmt2d, Natd1, Zfp41, Peg10, Mccc2, Peds1, Fgf14
